Relations of Homo sapiens GCNT2 in curated interaction databases, through Pathway Commons

GCNT2 interacts with ATP2A1 (IntAct/BioGRID) [PMID 26186194, 28514442, 33961781]; CLGN (BioGRID) [PMID 33961781]; CNPY3 (BioGRID) [PMID 33961781]; COL12A1 (BioGRID) [PMID 33961781]; COL14A1 (IntAct/BioGRID) [PMID 26186194, 28514442, 33961781]; FAM3C (IntAct/BioGRID) [PMID 26186194, 28514442, 33961781]; FAM8A1 (BioGRID) [PMID 33961781]; FNDC9 (IntAct/BioGRID) [PMID 32296183]; GHITM (IntAct/BioGRID) [PMID 26186194, 28514442, 33961781]; HLA-DPB1 (IntAct/BioGRID) [PMID 26186194, 28514442]; HNRNPH1 (BioGRID) [PMID 26760575]; LMF1 (BioGRID) [PMID 33961781]; METTL9 (IntAct/BioGRID) [PMID 26186194, 28514442, 33961781]; PGAM2 (BioGRID) [PMID 33961781]; POGLUT2 (BioGRID) [PMID 33961781]; PRKN (BioGRID) [PMID 24244333]; SLC35E1 (BioGRID) [PMID 33961781]; SYVN1 (BioGRID) [PMID 33961781]; TMEM79 (IntAct/BioGRID) [PMID 26186194, 28514442, 33961781]; TRIM25 (BioGRID) [PMID 29117863]; TRIM68 (IntAct/BioGRID) [PMID 26186194, 28514442, 33961781]; VKORC1L1 (BioGRID) [PMID 33961781].